dendritic transport of messenger ribonucleoprotein complex
Homo sapiens, SynGO expert annotations, shown on human orthologs

Identifier: GO:0098963
Parent terms: under dendritic transport of ribonucleoprotein complex
Child terms with annotated genes: anterograde dendritic transport of messenger ribonucleoprotein complex (2)

Genes annotated directly (4):
- SFPQ (splicing factor proline and glutamine rich): (Intact tissue, Cultured neurons, RNAi / shRNA, Antibody, Confocal, IP + WB/MSMS) PMID 15312650
- STAU1 (staufen double-stranded RNA binding protein 1): (Intact tissue, Cultured neurons, RNAi / shRNA, Antibody, Confocal, IP + WB/MSMS) PMID 15312650
- PURA (purine rich element binding protein A): (Intact tissue, Cultured neurons, RNAi / shRNA, Antibody, Confocal, IP + WB/MSMS) PMID 15312650
- HNRNPU (heterogeneous nuclear ribonucleoprotein U): (Intact tissue, Cultured neurons, RNAi / shRNA, Antibody, Microscopy) PMID 15312650

Further genes annotated to more specific terms (2):
KIF5C STAU2
